# Synthesis of PIPs at the early endosome membrane

Organism: Homo sapiens
Source: Harmonizome dataset Reactome Pathways
Set type: pathway
Association: protein-pathway associations from curated pathways
Measurement: association by literature curation

Genes (13):
FIG4, INPP4A, INPP4B, MTM1, MTMR2, MTMR4, PI4K2A, PI4K2B, PIK3C2A, PIK3C3, PIK3R4, PIKFYVE, VAC14

Link: http://www.reactome.org/PathwayBrowser/#/R-HSA-1660516
